NCIH2110 LUNG TenPx10
Homo sapiens, Enrichr library CCLE Proteomics 2020

Set type: proteins with high abundance in a cell line or tissue by mass spectrometry
Resource: https://portals.broadinstitute.org/ccle

Genes (292):
F8, METTL14, NANS, L1RE1, PLA2G12A, FURIN, C3, LHPP, SYTL4, PABPC4, MAFK, ARRB1, SHANK2, PDCD6, FIGN, PRKAB1, TBC1D5, TESK1, ARHGEF11, USP42, GOLGA3, GABPB1, SLC3A2, BSDC1, TMEM267,
PCF11, NAXE, PRRC1, GPS2, CPM, CRACR2B, COMMD3-BMI1, CYP1B1, TMOD1, GSTA4, ACYP2, GEMIN6, CTAGE15, ARHGAP23, NABP2, HAX1, SLC12A8, N4BP3, ARHGEF17, RUFY3, FUT3, GOLPH3, ARHGAP21, USP16, ID1,
C1GALT1C1, PRTFDC1, HBE1, MCL1, MLC1, SS18L2, MED13L, ABCG2, PSAPL1, MAN1C1, DENND2A, FGA, MEIOC, TMEM106C, NCF2, ICE2, SLC38A10, FER1L5, ALDH1L2, TRAPPC5, NUCB2, RBCK1, NPL, IGF2BP3, XPNPEP3,
LIG4, GDPD3, CYP4F3, CRADD, SUPT4H1, FAM177A1, GCSH, RAD1, TUSC3, DNAJB4, CYP4F11, SDHA, POLB, KRIT1, TARS3, WDHD1, C14orf93, LPGAT1, VPS13D, ABCA12, MSH6, MSLN, PRMT2IP, RTRAF, SRD5A1,
LPIN2, ACBD5, METTL16, REEP2, SACK1G, TC2N, TIGD2, CEP290, CCDC144A, ERP29, TACC2, COA6, MUC16, SLC22A3, PTPRS, SLIT2, TTC8, EAF1, STK25, TNFRSF6B, NSUN2, AKAP19, GPR158, B4GALT4, CYP24A1,
MIA2, RP9, SLIRP, LMBRD2, OPHN1, RNF20, LARP4B, SLC9D1, NOTCH3, WDR70, EFHC1, PTGR1, DNAJC3, ZBED1, FTL, PMS2, RBSN, PBXIP1, POLD4, HSPA1L, SPICE1, SLC35B3, CLPP, FKBP2, B4GALT1,
TFG, AKR1C1, PPM1G, TBC1D31, SCAMP3, MYDGF, PDE4DIP, RNF40, ZNF836, AFG2B, BASP1, SDCCAG8, PTPRH, STEAP4, FBN3, EFNA1, TDRKH, ZNF268, CCDC82, OXNAD1, GJA1, RUNDC1, CASP9, POLD2, RAB25,
PDIA6, TSEN2, KLC2, AKR1B10, TRAPPC13, DCUN1D2, SRR, PSMD14, KRT72, SLC50A1, BAG1, FXR2, DNAJC21, AKR1C3, ALDH3A2, ATPAF1, CPE, NADK2, SLC66A3, ST6GALNAC2, IDI1, DUSP22, ACOT4, SLC7A11, MORC2,
MUC5B, CALR, MUC19, POLD3, CANT1, B4GALNT3, MSH2, ECH1, TPM3, POLE, STX10, GON4L, POLD1, MAEA, ERP44, RPAP3, PDIA3, HDGF, RPL36AL, MIER2, ZNF276, FLAD1, ZNF274, FAM174A, ISCA1,
IGFBP2, CALU, MLH1, PDE4D, CCDC149, PRPF40B, ELL2, MEGF9, WRNIP1, PAOX, PMS1, NIPBL, FANCA, AUH, ANKRD24, ZBTB35, ACBD3, CDT1, LMO7, EPC1, RBBP8NL, NIN, AKR1C2, ATP2A1, ADAR,
PON1, CMBL, SSR1, SNAPC2, PRKAB2, AGR3, ATF1, TDG, TTC33, BTD, RAD23A, GGNBP2, KCNN3, NCOR1, ENDOV, SMG9, SDHAF2, TFAP2C, XRCC4, CTSL, C2CD3, STYXL2, SPATS2, ATXN2, OBI1,
CPS1, NUCB1, LAMB2, OXCT1, SEPHS1, ZNF845, ERCC5, UBL7, MEF2D, ZNF12, GPATCH4, NR3C1, CORO2A, SLFN13, AKAP7, FGG, DGCR6
